# Adie syndrome

Organism: Homo sapiens
Source: Enrichr library Rare Diseases AutoRIF Gene Lists
Set type: genes associated with a disease
Resource: https://amp.pharm.mssm.edu/geneshot/

Genes (16):
AHR VIP MAL MPZ MAK PRKN C3 RO60 LSS SARS1 ARC CD4 OPN4 ABO KY C5
